Organism: Mus musculus
Source: Enrichr library MGI Mammalian Phenotype 2017
Set type: genes associated with a phenotype

Genes (12):
Ap1g1 Clic5 Espn Grxcr1 KCNE1B Kcnj10 Myo6 Pou4f3 Slc26a4 Tmprss3 Ush1c Ush1g

Gene list: MP:0004324 vestibular hair cell degeneration
